Organism: Mus musculus
Source: miEAA, miRPathDB GO Molecular function mature

microRNAs (1):
- mmu-miR-496a-3p

microRNA set: Ras GTPase binding
